(S)-limonene 7-monooxygenase activity
Homo sapiens, Gene Ontology annotations

Catalysis of the reaction: (4S)-limonene + O2 + reduced [NADPH--hemoprotein reductase] = (4S)-perillyl alcohol + H+ + H2O + oxidized [NADPH--hemoprotein reductase].

Identifier: GO:0018676
Synonyms: (-)-limonene 7-monooxygenase activity
Parent terms: is a oxidoreductase activity, acting on paired donors, with incorporation or reduction of molecular oxygen, reduced flavin or flavoprotein as one donor, and incorporation of one atom of oxygen; is a limonene monooxygenase activity
Aspect: molecular function
Evidence codes: EXP inferred from experiment; IEA electronic annotation

Genes annotated directly (2):
- CYP2C19 (cytochrome P450 family 2 subfamily C member 19): enables, EXP PMID:11950794; IEA
- CYP2C9 (cytochrome P450 family 2 subfamily C member 9): enables, EXP PMID:11950794; IEA
